Organism: Saccharomyces cerevisiae S288C
Source: Alliance of Genome Resources disease annotations
Evidence codes: IEA electronic annotation

Associated genes (1):
- SIF2 (Sif2p): implicated via orthology, IEA based on TBL1Y (Hsa)

Disease: Y-linked deafness 2
A Y-linked deafness characterized by male-limited bilateral progressive sensorineural hearing loss of variable severity, with onset in the third to fifth decades of life that has material basis in mutation in the TBL1Y gene on chromosome Yp11.2.
Identifier: DOID:0111758
Synonyms: DFNY2; TBL1Y-RELATED CONDITION
Parent terms: is a Y-linked deafness
